DAUDI (part 1 of 2)
Homo sapiens, Harmonizome dataset COSMIC Cell Line Gene Mutation Profiles

A immortal human blood cell line cell that has the characteristics: Burkitt's lymphoma. Sensitive to lymphokine-activated killer cells but resistant to natural killer cells. Back up culture of ECA3011. (Cell Line Ontology, CLO_0050991)

Set type: cell line
Association: gene-cell line associations by mutation of gene in cell line
Measurement: gene mutation by data aggregation

Genes (3387):
A1CF, AAK1, ABCA1, ABCA4, ABCA5, ABCB4, ABCB7, ABCC5, ABCC9, ABCF2, ABI1, ABI2, ABL1, ABL2, ABLIM1, ABTB3, ACACA, ACADS, ACIN1, ACO1, ACSL4, ACSM2B, ACSS3, ACTB, ACTC1,
ACTL6B, ACTN1, ACTN2, ACTN4, ACTR2, ACVR2A, ACVR2B, ADAM10, ADAM2, ADAM21, ADAM22, ADAMTS16, ADAMTS17, ADAMTS5, ADAMTS6, ADAMTS7, ADAMTS9, ADAMTSL1, ADAMTSL2, ADAMTSL3, ADAT3, ADCY2, ADCY3, ADCY8, ADCY9,
ADD1, ADD2, ADGRB2, ADGRB3, ADGRG2, ADGRG7, ADGRL1, ADGRL2, ADGRL3, ADGRV1, ADH7, ADIPOR2, ADNP, ADPGK, ADPRHL1, ADRA1B, ADRA2B, ADRA2C, ADRB1, AEBP2, AFF2, AFF3, AFF4, AFG1L, AFTPH,
AGAP1, AGAP3, AGBL1, AGBL5, AGFG1, AGK, AGO1, AGO3, AGO4, AGTPBP1, AGTR2, AHCY, AHCYL1, AHI1, AHNAK, AHNAK2, AHRR, AIMP2, AKAP10, AKAP6, AKAP8L, AKNA, AKNAD1, AKT3, ALDH6A1,
ALK, ALKBH5, ALOXE3, AMBRA1, AMD1, AMER2, AMMECR1, AMMECR1L, AMPD2, ANAPC10, ANAPC5, ANAPC7, ANGPT1, ANGPTL2, ANGPTL5, ANK1, ANK2, ANK3, ANKFN1, ANKHD1, ANKHD1-EIF4EBP3, ANKLE1, ANKRD12, ANKRD17, ANKRD28,
ANKRD36C, ANKRD40, ANKRD44, ANKS1B, ANO4, ANP32A, ANXA13, ANXA9, AP1G1, AP1M1, AP1S2, AP2M1, AP3B1, AP3M1, AP3S1, APAF1, APBA1, APBB1, APC, APH1A, APLP2, APPL1, AR, ARAP1, ARB2A,
ARCN1, AREL1, ARF6, ARFGEF1, ARFGEF3, ARFIP1, ARFIP2, ARGLU1, ARHGAP12, ARHGAP15, ARHGAP18, ARHGAP26, ARHGAP32, ARHGAP33, ARHGAP35, ARHGAP5, ARHGEF10L, ARHGEF12, ARHGEF17, ARHGEF19, ARHGEF25, ARHGEF33, ARHGEF6, ARHGEF7, ARHGEF9,
ARID1A, ARID1B, ARID2, ARID4B, ARID5B, ARIH1, ARK2C, ARL4A, ARL4C, ARL8A, ARL8B, ARMC8, ARMCX2, ARMCX3, ARNT, ARPP21, ARRDC3, AS3MT, ASAP1, ASB8, ASCC2, ASCC3, ASCL1, ASF1A, ASH1L,
ASIC2, ASIC4, ASPH, ASTN1, ASTN2, ASXL1, ATAD2, ATAD2B, ATAD3B, ATF2, ATF5, ATF7, ATG13, ATG2B, ATG4A, ATG5, ATG9A, ATL2, ATN1, ATOH8, ATOSA, ATOSB, ATP11C, ATP13A1, ATP1A2,
ATP1B1, ATP2A2, ATP2B1, ATP2B2, ATP2B3, ATP5F1B, ATP5MC3, ATP6V0A2, ATP6V0E1, ATP8A1, ATP8B1, ATP8B3, ATP9B, ATR, ATRN, ATRNL1, ATRX, ATXN2, ATXN2L, ATXN7, ATXN7L1, ATXN7L2, ATXN7L3, AUNIP, AUTS2,
AVL9, AZIN1, B2M, B3GALT2, B3GNT1, BACH2, BAG3, BAHD1, BAIAP2, BANP, BARHL1, BARX2, BAX, BAZ2A, BAZ2B, BBX, BCL11A, BCL11B, BCL2, BCL2L1, BCL2L11, BCL2L2, BCL7C, BCL9, BCL9L,
BCLAF1, BCOR, BDNF, BEND5, BEST3, BHMT, BICC1, BICD1, BICRA, BICRAL, BIN1, BIRC6, BLCAP, BLTP1, BMAL1, BMP4, BMP7, BMPR2, BNC2, BPTF, BRAF, BRCA2, BRD1, BRD10, BRD2,
BRD4, BRD8, BRF1, BRINP2, BRINP3, BRMS1L, BRPF1, BRPF3, BRWD1, BRWD3, BSN, BTBD1, BTBD10, BTBD7, BTF3, BTF3L4, BTG1, BTG3, BTNL8, BUB1, BZW1, BZW2, C1QL1, C1QTNF4, C1QTNF9B,
C2CD5, C5, C8A, CA10, CAB39, CABIN1, CACHD1, CACNA1A, CACNA1B, CACNA1C, CACNA1D, CACNA1E, CACNA1G, CACNA1H, CACNA1I, CACNA2D1, CACNA2D2, CACNB2, CACNG2, CACNG3, CACNG5, CACNG8, CADM1, CADM2, CADM3,
CADPS, CADPS2, CALCA, CALCOCO1, CALU, CAMK1G, CAMK2B, CAMK2D, CAMK2N2, CAMKMT, CAMSAP1, CAMSAP2, CAMTA1, CAMTA2, CAND1, CAPN3, CAPN6, CAPN7, CAPRIN1, CAPRIN2, CAPZB, CARD11, CASD1, CASK, CASR,
CASS4, CASZ1, CAVIN1, CBFB, CBLL1, CC2D2A, CCAR1, CCDC154, CCDC191, CCDC47, CCDC6, CCDC7, CCDC80, CCDC85A, CCDC88A, CCL19, CCM2, CCN1, CCNI, CCNL1, CCNT1, CCNT2, CCNYL1, CD207, CD80,
CDAN1, CDC27, CDC40, CDC42, CDC42BPA, CDC42BPB, CDC42EP3, CDC50A, CDC5L, CDC73, CDH10, CDH12, CDH18, CDH2, CDH6, CDH7, CDH8, CDK11B, CDK12, CDK13, CDK19, CDK2, CDK5R1, CDK5R2, CDK5RAP2,
CDK5RAP3, CDK8, CDV3, CDYL, CEBPA, CEBPB, CEBPE, CELF1, CELF2, CELF3, CELF4, CELF5, CENPB, CEP112, CEP120, CEP126, CEP170, CEP43, CERT1, CETN2, CFAP45, CFAP58, CFL1, CFL2, CGGBP1,
CHCHD3, CHD1, CHD1L, CHD2, CHD3, CHD4, CHD6, CHD7, CHD8, CHD9, CHIT1, CHKA, CHMP1B, CHMP4B, CHN1, CHORDC1, CHPF2, CHRM1, CHRM3, CHRM4, CHRM5, CHRNA2, CHST11, CHST12, CHST15,
CHST2, CHSY1, CHSY3, CHTF8, CHTOP, CIC, CIRSR, CIT, CITED2, CKAP5, CKS2, CLASP1, CLASP2, CLCN3, CLCN5, CLCN6, CLEC16A, CLINT1, CLIP1, CLK1, CLK2, CLK3, CLMN, CLOCK, CLPB,
CLPX, CLSPN, CLSTN3, CLTA, CLTC, CNBP, CNGB1, CNIH2, CNKSR2, CNNM2, CNOT1, CNOT2, CNOT3, CNOT4, CNOT6, CNOT6L, CNOT9, CNR1, CNTLN, CNTN4, CNTN6, CNTNAP2, CNTNAP3, CNTNAP5, COA6,
COG3, COG4, COG5, COL12A1, COL17A1, COL3A1, COL6A1, COL8A1, COLGALT2, COP1, COPA, COPS2, COPS3, COQ9, CPEB1, CPEB2, CPEB3, CPEB4, CPNE9, CPSF3, CPSF4, CPSF6, CPSF7, CR1, CREB1,
CREB5, CREBBP, CREBZF, CREM, CRIM1, CRIPAK, CRK, CRTC3, CRY1, CRY2, CRYAA, CSDE1, CSF1, CSGALNACT2, CSMD2, CSMD3, CSNK1A1, CSNK1D, CSNK1G1, CSNK1G3, CSNK2A2, CSPP1, CSRNP3, CSTF2, CSTF3,
CTBP1, CTCF, CTDNEP1, CTNNA1, CTNNA2, CTNNB1, CTNNBL1, CTNND1, CTNND2, CTRC, CTTNBP2, CTU2, CUEDC2, CUL1, CUL3, CUL4B, CUX1, CXXC4, CXXC5, CYFIP2, CYP2A7P1, CYP4X1, CYRIB, D2HGDH, DAB1,
DAB2, DAB2IP, DACH1, DACH2, DACT1, DAPK1, DAPK2, DARS1, DARS2, DBF4B, DBP, DCAF1, DCAF10, DCAF17, DCAF4L2, DCAF5, DCAF6, DCAF8, DCC, DCHS1, DCLK1, DCLK2, DCSTAMP, DCUN1D1, DCUN1D3,
DCX, DDN, DDR1, DDR2, DDX12P, DDX18, DDX19A, DDX23, DDX31, DDX39B, DDX3X, DDX41, DDX42, DDX5, DDX50, DDX51, DDX6, DEDD, DENND1A, DENND2B, DENND2C, DENND3, DENND5A, DENND5B, DEPDC5,
DGCR8, DGKB, DGKD, DGKE, DGKH, DGKQ, DHCR24, DHX15, DHX33, DIAPH3, DICER1, DIP2A, DIP2B, DIS3L2, DISP3, DKC1, DLAT, DLD, DLG1, DLG2, DLG3, DLG4, DLGAP1, DLGAP3, DLGAP4,
DLX1, DLX3, DLX5, DLX6, DMBX1, DMD, DMRT3, DMTF1, DMXL1, DMXL2, DNA2, DNAAF5, DNAH1, DNAH17, DNAH2, DNAH5, DNAH7, DNAH8, DNAI2, DNAJA4, DNAJB1, DNAJB4, DNAJB5, DNAJB9, DNAJC1,
DNAJC14, DNAJC30, DNAJC7, DNAJC8, DNASE1L3, DNASE2B, DNM1, DNM1L, DNMT3A, DOCK11, DOCK3, DOCK4, DOCK7, DOK5, DOK6, DOLPP1, DOP1A, DPF1, DPF3, DPH6, DPP4, DPP6, DPY19L1, DPYD, DPYSL3,
DR1, DRD2, DRG1, DRGX, DRP2, DSCAM, DSCAML1, DSG1, DSG4, DST, DSTYK, DTNB, DTWD2, DTX1, DTX2, DTX3, DUSP1, DUSP10, DUSP16, DUSP5, DUSP6, DUSP7, DVL1, DVL3, DYNC1H1,
DYNC1I1, DYNLL1, DYNLL2, DYRK1A, DYRK1B, DYRK2, E2F3, EBF1, EBF3, ECE2, ECM2, EDA, EDEM2, EDEM3, EDNRB, EED, EEF1G, EEF2, EEIG2, EFCAB5, EFCAB6, EFHD2, EFNA3, EFNA5, EFNB1,
EFNB2, EFNB3, EGLN1, EGLN2, EGLN3, EGR1, EGR2, EGR3, EGR4, EHBP1, EHD1, EHD4, EHMT1, EIF1, EIF2AK1, EIF2AK3, EIF2B3, EIF3J, EIF4A2, EIF4E, EIF4E2, EIF4ENIF1, EIF4G1, EIF4G2, EIF4G3,
EIF5, EIF5A, EIF5B, ELAPOR2, ELAVL1, ELAVL2, ELAVL3, ELAVL4, ELF1, ELF2, ELFN1, ELFN2, ELL2, ELMO2, ELOVL6, ELP4, EMC6, EMID1, EMILIN3, EML2, EML4, EML6, EMX2, EN1, ENAH,
ENAM, ENO3, ENOX1, ENPP2, ENSA, ENTPD3, EOMES, EP300, EP400, EP400P1, EPB41L2, EPB41L3, EPB41L4A, EPB41L4B, EPB41L5, EPC1, EPC2, EPHA4, EPHA5, EPHA6, EPHA7, EPHB1, EPHB3, EPHB4, EPRS1,
EPS15, ERBB4, ERBIN, ERC1, ERC2, ERCC6, ERF, ERI3, ERICH6B, ESRP1, ESRRB, ESRRG, ETF1, ETS1, ETV1, ETV3, ETV6, EVX1, EWSR1, EXOC3, EXOC3L2, EXOC5, EXOC6B, EXOC8, EXT1,
EYA1, EYA3, EYA4, EZH2, F9, FADS3, FAF1, FAM120A, FAM120C, FAM135A, FAM13B, FAM168A, FAM171A1, FAM171A2, FAM184A, FAM193A, FAM193B, FAM199X, FAM20B, FAM227A, FAM43B, FAM53C, FAM76B, FAM78A, FAM78B,
FAM81B, FANCA, FANCM, FAP, FAR1, FAT2, FAT3, FBH1, FBLN1, FBN2, FBN3, FBRS, FBXL14, FBXL19, FBXL20, FBXL5, FBXL6, FBXO11, FBXO38, FBXO45, FBXO8, FBXW11, FBXW2, FBXW7, FCHSD2,
FCRL5, FEM1B, FEM1C, FEV, FEZF2, FGA, FGD1, FGD5, FGF11, FGF12, FGF13, FGF14, FGF16, FGF17, FGF18, FGF8, FGF9, FGFR1, FGFR2, FGFR3, FGGY, FHIP1B, FHL1, FICD, FIGN,
FILIP1, FILIP1L, FIP1L1, FKBP1B, FLCN, FLG, FLI1, FLNB, FLNC, FLOT2, FLRT2, FLT1, FLT3, FMR1, FN1, FNBP1, FNBP1L, FNBP4, FNDC1, FNIP1, FOCAD, FOLH1, FOSB, FOXA1, FOXA2,
FOXB1, FOXB2, FOXC1, FOXD2, FOXD3, FOXE1, FOXE3, FOXF2, FOXG1, FOXJ3, FOXL1, FOXL2, FOXN3, FOXO1, FOXO3, FOXO6, FOXP1, FOXP2, FOXQ1, FOXS1, FRAS1, FREM1, FRK, FRMD3, FRMD4A,
FRMD5, FRMD7, FRMPD3, FRMPD4, FRS2, FRY, FSBP, FUBP1, FUS, FUT8, FXR1, FYB1, FYN, FZD1, FZD2, FZD3, FZD4, FZD7, G3BP2, GAA, GAB4, GABBR1, GABBR2, GABPA, GABRA1,
GABRA2, GABRA3, GABRB2, GABRB3, GADD45A, GADL1, GAL3ST3, GALNT1, GALNT13, GALNT18, GALNT3, GALNT7, GALNTL6, GALR1, GAN, GAPDH, GAPVD1, GAREM1, GARNL3, GARRE1, GATA2, GATAD2B, GBE1, GBF1, GBX2,
GCN1, GDAP1, GDAP1L1, GDF11, GDF5, GDF5-AS1, GDNF, GDPD1, GFRA2, GFRAL, GGCX, GGNBP2, GHSR, GIGYF2, GIT2, GJA4, GJB1, GJC1, GJD2, GK, GLCCI1, GLCE, GLG1, GLI3, GLIS3,
GLRA2, GLRA4, GLRX3, GLS, GLUD1, GLYR1, GMFB, GMIP, GNA12, GNA13, GNAI3, GNAO1, GNAQ, GNAS, GNAZ, GNB2, GNB3, GNE, GNG5, GNLY, GOLGA4, GOLM2, GOLPH3, GPAA1, GPALPP1,
GPATCH2, GPBP1, GPC3, GPCPD1, GPER1, GPHN, GPM6B, GPR12, GPR137B, GPR146, GPR162, GPR173, GPR180, GPR22, GPR27, GPR50, GPR52, GPR85, GPR88, GRAMD1B, GRB2, GREB1L, GREM2, GRHL2, GRIA1,
GRIA2, GRIA3, GRIA4, GRID2, GRIK2, GRIK3, GRIK4, GRIK5, GRIN1, GRIN2B, GRIN2C, GRIN3A, GRIP1, GRM1, GRM4, GRM5, GRM7, GRM8, GRPR, GSDMC, GSE1, GSPT1, GTF2A1, GTF2E1, GTF2F1,
GTF3C3, GTPBP1, GTPBP2, GUCY1A2, GUCY2F, GULP1, GXYLT1, H1-4, H1-5, H2AC16, H2AC17, H2AC20, H2AC25, H2AX, H2BC13, H2BC15, H2BC17, H2BC26, H2BC6, H2BW2, H3-3B, H4C3, H4C9, HAND2, HAS2,
HBP1, HCRTR2, HDAC1, HDAC3, HDAC8, HDAC9, HDHD5, HDLBP, HDX, HEATR3, HECA, HECTD1, HECTD2, HECTD3, HEG1, HELLS, HELZ, HELZ2, HERC1, HERC3, HERC4, HERPUD2, HES1, HGF, HIC1,
HIF1A, HINFP, HIPK1, HIPK2, HIPK3, HIRA, HIVEP2, HIVEP3, HLF, HMBOX1, HMCN1, HMG20A, HMGB1, HMGN2, HMGXB3, HMX3, HNRNPA1, HNRNPA1L2, HNRNPA2B1, HNRNPA3, HNRNPAB, HNRNPC, HNRNPD, HNRNPDL, HNRNPF,
HNRNPH1, HNRNPH2, HNRNPH3, HNRNPK, HNRNPL, HNRNPM, HNRNPR, HNRNPUL2, HOMER1, HOXA1, HOXA10, HOXA11, HOXA2, HOXA3, HOXA4, HOXA5, HOXA6, HOXA7, HOXA9, HOXB2, HOXB3, HOXB4, HOXB5, HOXB7, HOXB8,
HOXB9, HOXC10, HOXC11, HOXC12, HOXC13, HOXC4, HOXC5, HOXC6, HOXC8, HOXC9, HOXD10, HOXD11, HOXD3, HOXD4, HOXD8, HOXD9, HP1BP3, HPCA, HPCAL1, HPCAL4, HPRT1, HPS3, HPSE2, HS3ST3A1, HS3ST5,
HS6ST1, HS6ST2, HSD17B1, HSD17B7, HSP90AA1, HSPA1L, HSPA2, HSPA5, HSPG2, HSPH1, HTR1B, HTR1D, HTR2C, HTR4, HTR6, HTR7, HUNK, HUWE1, HYCC1, HYCC2, HYDIN, IBA57, ID2, ID3, IDE,
IER5L, IFFO2, IFIH1, IFNA21, IFNAR1, IFNGR1, IFT70A, IGF1R, IGF2BP1, IGF2BP2, IGFL2, IGSF1, IGSF10, IGSF21, IGSF9B, IKZF1, IKZF2, IKZF3, IKZF4, IKZF5, IL1RAP, IL1RAPL1, IL1RAPL2, IL6ST, ILDR2,
ILF3, ILK, INA, ING1, ING4, INHBA, INHBC, INO80D, INPP4A, INPP4B, INSM1, INTS12, INTS6, INTS6L, IP6K2, IPO13, IPPK, IQCH, IQGAP3, IQSEC2, IQSEC3, IREB2, IRF2, IRF2BPL, IRS4,
IRX3, IRX5, ISL1, ISL2, ITCH, ITGA10, ITGA6, ITGA7, ITGA8, ITGB1BP2, ITGB6, ITPR1, ITSN1, IVNS1ABP, IWS1, JADE1, JAG1, JAG2, JAKMIP3, JARID2, JAZF1, JKAMP, JMJD1C, JPH1, JPH3,
JUP, KALRN, KANK1, KANSL1, KARS1, KAT5, KAT6A, KAT6B, KAT7, KATNAL2, KAZN, KBTBD2, KBTBD4, KBTBD7, KBTBD8, KCMF1, KCNA1, KCNA10, KCNA2, KCNA3, KCNA4, KCNAB1, KCNB2, KCNC1, KCNC2,
KCND1, KCNF1, KCNG3, KCNG4, KCNH1, KCNH2, KCNH3, KCNH5, KCNH6, KCNH7, KCNIP4, KCNJ10, KCNJ12, KCNJ13, KCNJ3, KCNJ9, KCNK10, KCNK12, KCNK3, KCNMA1, KCNMB4, KCNN2, KCNN3, KCNQ3, KCNQ4,
KCNQ5, KCNS2, KCNT1, KCNT2, KCTD12, KCTD16, KCTD19, KCTD4, KCTD9P2, KDM1A, KDM2A, KDM3B, KDM5A, KDM5B, KDM5C, KDM5D, KDM6A, KDM6B, KDM7A, KHDC4, KHDRBS3, KIAA0232, KIAA0513, KIAA0825, KIAA1217,
KIAA1671, KIAA1958, KIDINS220, KIF12, KIF15, KIF1A, KIF1B, KIF24, KIF26A, KIF27, KIF3B, KIF3C, KIF4A, KIR2DL4, KIRREL3, KITLG, KLF13, KLF5, KLF7, KLF9, KLHDC10, KLHDC8B, KLHL1, KLHL10, KLHL11,
KLHL12, KLHL14, KLHL15, KLHL20, KLHL23, KLHL24, KLHL27, KLHL28, KLHL29, KLHL5, KLHL7, KLHL9, KMT2A, KMT2C, KMT2D, KMT2E, KMT5B, KPNA1, KPNA3, KPNA6, KPNB1, KRAS, KRI1, KRT17, KRT33A,
KRT71, KRT85, KRTAP1-3, KRTAP10-6, KRTAP3-3, KRTAP4-6, KSR1, KTN1, KYAT3, L3MBTL1, LAMA1, LAMA2, LAMP2, LATS1, LAX1, LCOR, LCORL, LCT, LDB1, LDB2, LDB3, LEF1, LEFTY1, LENG9, LETMD1,
LGI1, LHFPL3, LHFPL4, LHX2, LHX3, LHX4, LHX9, LILRA4, LILRA6, LIN54, LIN7A, LIN7C, LIN9, LINGO1, LINGO2, LINGO4, LIPM, LMBR1L, LMF2, LMO2, LMO3, LMO4, LMTK1, LMX1A, LMX1B,
LONRF3, LPAR1, LPXN, LRATD1, LRBA, LRFN5, LRIG2, LRP12, LRP1B, LRP4, LRP6, LRP8, LRPPRC, LRRC1, LRRC28, LRRC36, LRRC4, LRRC4B, LRRC4C, LRRC7, LRRC8A, LRRCC1, LRRIQ1, LRRTM1, LRRTM2,
LRRTM3, LRRTM4, LRWD1, LSAMP, LSM11, LSM14A, LSM14B, LTBP1, LTBP3, LTBP4, LUC7L2, LUC7L3, MAB21L2, MACC1, MACF1, MACO1, MACROH2A1, MADD, MAF, MAFA, MAFB, MAGEC1, MAGED1, MAGI1, MAGI2,
MAGI3, MAML3, MAMLD1, MAN1A1, MAN1A2, MAN2B2, MAP1A, MAP1LC3B, MAP2, MAP2K4, MAP2K5, MAP2K6, MAP3K12, MAP3K2, MAP3K20, MAP3K7, MAP4, MAP4K3, MAP4K4, MAP7, MAP7D1, MAPK10, MAPK6, MAPK8, MAPK8IP3,
MAPKAP1, MAPKAPK3, MAPKAPK5, MAPKBP1, MAPRE3, MARCHF1, MARCHF10, MARCHF11, MARCHF3, MARCHF4, MARCHF6, MARK2, MAST2, MAST4, MATR3, MAX, MAZ, MB21D2, MBD1, MBD2, MBD3, MBD5, MBD6, MBLAC2, MBNL1,
MBNL2, MBOAT2, MBTD1, MBTPS2, MCCC1, MCM4, MCM8, MCTS1, MDGA1, MDGA2, MDM4, MDN1, ME3, MECP2, MED1, MED12, MED12L, MED13, MED13L, MED14, MED20, MED21, MED25, MED28, MEF2A,
MEF2C, MEGF11, MEGF9, MEI1, MEIS1, MEIS2, MEMO1, MEN1, MEST, MET, METAP1D, METTL14, METTL9, MEX3A, MEX3C, MFF, MGA, MGAT2, MGAT5, MIA2, MICAL2, MID1, MID2, MIEF1, MIER1
